Transcription factor: GTF2IRD1 (GTF2I repeat domain containing 1)
Species: Homo sapiens
Database: ChEA3 tissue library, endocrine glands
Content: genes co-expressed with the factor in samples of this tissue

Co-expressed genes (300):
SYT17, ESRP1, PPL, GRB7, DAPK2, ERBB2, TACSTD2, TMC4, CDC42BPG, DOCK6, SAMD12, LLGL2, PLXNB1, AP1M2, KIAA1217, ELMO3, DSP, ERBB3, MYH14, STAP2, ESRP2, CXorf38, TP53I13, RAB11FIP1, CD2BP2,
NPAS3, GFRAL, CLDN7, EVPL, CARNS1, EIF4E2, PKP4, ZNF532, POLM, EPS8L1, DTX4, CCDC157, SLC38A9, MYO5B, PLXNB2, LAD1, DOCK3, FSCN2, ST14, B3GAT1, CLDN4, GABRB2, ARNT2, SLC27A6, SLC30A2,
SLC16A4, PITPNA, SPOCK2, NIPAL3, NFKB1, ZNF18, GNL1, HOOK2, ANOS1, SLC25A47P1, SLC34A2, PDE9A, AIG1, NEK9, SYTL1, FAAH2, MGAT3, DCSTAMP, ARHGEF16, KLK7, INPP5K, S100A13, P3H3, PTPRF, TMEM115,
DCAKD, HIP1R, PPFIBP2, C1orf116, ARHGAP8, TMPRSS4, RFXANK, CNKSR1, CPAMD8, PERP, FYN, RPS6KA2, PTPN3, MYB, MACROH2A2, SPATS2L, MPZL2, RASL10B, ITGB4, NOD1, NPM2, COL8A2, RP11-560G2.2, FKBP8, GID4,
RIC3, ANKUB1, PLEKHA4, RAB25, FAXC, EPPK1, RPSAP15, ILDR1, ORAI2, TMPRSS6, CTDSP1, PTK7, KCTD18, C4BPB, B9D1, RP11-254B13.4, CELSR2, MST1R, SACK1H, B3GNT3, SH2D4A, GCC1, GRID1, OLFML2A, BICDL2,
EGFEM1P, DOK7, ANKS6, ZDHHC12, RAPGEF3, BCR, CERCAM, DDR1, TEF, MYO1D, CYP4F22, BHLHE41, HNRNPA1P40, MICOS13, TBPL2, DOCK9, MAP2, DAB2IP, ASAP2, KCNQ3, PDE4C, ADGRG4, CHMP4C, DPY19L2P2, SAFB2,
SAMD15, CTD-2301A4.1, MRPL24, SPTAN1, FAM174C, PCDHA3, WARS1P1, SMG6, LPAR2, PKP3, MPZL3, BGN, GGTA1P, NEO1, WASL, MUC1, PDE5A, ETV4, KRT19, PARP6, DCC, JUP, PTPN21, IFNLR1, SATB1,
SOWAHA, SEC14L3, ITPR3, PRKCZ, LMTK3, WDR86, HDAC4, IGSF8, PPP1R14A, TJP2, HCN4, STAC2, INHBB, KCNC2, MRE11, GTF2IP1, LCA5, RAB11B, LCN12, PLEK2, AC010886.2, CRYGN, SEPTIN8, TCERG1L, C6orf132,
SRRD, DHRS3, ACVR1, CHRM2, RP11-488L18.6, MXRA8, ICAM1, VANGL2, GMEB1, S100A6, RGL3, ORMDL3, IQCE, GALNT18, PRSS45P, CTD-2545G14.7, TMEM125, ADAP1, ANKH, SARDH, SPINT1, PAPLN, CRB3, SH3BGRL2, ZNF425,
RAB11FIP4, CDC50B, HPN, LSR, MYO5C, TJP3, PCDH1, C1orf115, OVOL2, HEG1, UTS2B, ADGRG1, DDX3P1, IQCK, HEY2, DHRS7B, LTBP3, ACP6, CBX7, FOXQ1, RNF224, MSANTD1, EPHA10, CENPV, CDH1,
SNX1, GPRIN2, CRLF1, CMTM4, NUAK2, ACTG1P17, ELOCP33, SPRYD3, CFAP91, NUCLEOLINP1, RBMS2, GGT1, CCDC187, ARHGEF17, HFE, TNIP3, PDP2, ABI2, ZNF584, MUC20, SSH3, CRACDL, STAT6, TSTD1, S100A1,
CCDC167, CCNO, FAM111A, RP11-69M1.3, CACNA1G, PHKG2, BCL7A, PROS1, FOXP4, RP11-280O24.3, POU2AF3, METRNL, ATP9A, RP11-606M12.1, ANO1, NECTIN4, ABCA3, NAV2, ABCA2, LRRC1, RNF183, CDK5RAP2, GADD45G, LAMA1, ZBTB42
